MELAS syndrome
Rattus norvegicus, Alliance of Genome Resources disease annotations

A mitochondrial encephalomyopathy that is characterized by mitochondrial myopathy, encephalopathy, lactic acidosis, and stroke-like episodes, has symptom myalgia, motor weakness, headaches, seizures, and stroke-like episodes with acute hemiparesis and severe headaches, and develops_from mutation in mitochondrial genes including MT-TL1, which encodes tRNA proteins.

Identifier: DOID:3687
Synonyms: JUVENILE MYOPATHY, ENCEPHALOPATHY, LACTIC ACIDOSIS AND STROKE; MELAS; mitochondrial encephalomyopathy, lactic acidosis, and stroke-like episodes; Mitochondrial Myopathy, Encephalopathy, Lactic Acidosis, And Stroke-Like Episodes; mitochondrial myopathy-encephalopathy-lactic acidosis-stroke; mitochondrial myopathy, lactic acidosis, stroke-like episode
Parent terms: is a brain small vessel disease; is a syndrome; is a mitochondrial encephalomyopathy; is a Metabolic Brain Diseases, Inborn
Evidence codes: IEA electronic annotation

Associated genes (4):
- Mrm2 (mitochondrial rRNA methyltransferase 2): implicated via orthology, IEA based on MRM2 (Sce)
- mt-Nd1 (NADH dehydrogenase 1, mitochondrial): implicated via orthology, IEA based on MT-ND1 (Hsa)
- mt-Co3 (cytochrome c oxidase III, mitochondrial): implicated via orthology, IEA based on MT-CO3 (Hsa)
- mt-Nd5 (NADH dehydrogenase 5, mitochondrial): implicated via orthology, IEA based on MT-ND5 (Hsa)
